Transcription factor: STAT5B (signal transducer and activator of transcription 5B)
Species: Homo sapiens
Database: ChEA3 tissue library, circulatory
Content: genes co-expressed with the factor in samples of this tissue

Co-expressed genes (300):
KHNYN, PRKCH, KDM3B, GARRE1, ZNF496, UVRAG, MAP3K3, RGS12, BCR, CERK, NUMA1, INPP5D, FGD5, PUM1, PPP1R16B, LSM11, TAMALIN, EHD4, ZNF792, RGS3, WWC3, SHROOM4, USP31, YEATS2, HIP1R,
HTR1B, ZBED1, RHOB, FRMD4B, CHD3, BMX, EHMT1, CCDC88C, DOCK9, PCGF3, TAL1, PPP1R3B, SPECC1L, SH3TC1, GBGT1, KIF26A, PLD1, FNBP1L, ARHGEF28, MMS19, NSD1, RAB15, UNC13B, FLNB, ACVRL1,
CTBP2, TIPE1, CADPS2, RBM15B, NOD1, MECOM, DOCK4, TIE1, GFOD2, BMP6, CDYL2, PURG, ARHGEF10, MAML3, GPR161, MOV10L1, SETDB1, ORAI2, SHE, ZNF609, MFNG, ITPR2, KIF13B, DIPK1B, PPM1F,
FRAT2, FES, CTNNA1, PECAM1, FBLIM1, ZNF608, PTPRB, MMRN2, EPHB2, TECPR1, CBX2, JCAD, ZXDA, LRRC37A17P, SIPA1, FAM124B, ZSCAN16, HAUS4, FAM53B, PLCG1, CDH5, GTF2I, CDC42BPA, F11R, ARVCF,
YPEL2, GIMAP6, RHOBTB1, C1orf115, MERTK, SNRK, EPB41L5, ARRB1, POGK, TGFBRAP1, TSPYL3, RASSF2, DEPP1, HIP1, ZNF48, DCHS1, CDCA7L, USP22, ARHGAP4, DGLUCY, TXNDC5, DHX8, CYRIA, NINL, ITPRID2,
ARHGAP31, AFAP1L1, SMARCC2, ZNF74, ZZEF1, SEC14L1, DAPK1, BCL6B, TLE2, DOCK1, PARVB, SNCA, SHROOM2, EPHB4, TSPAN15, RASIP1, TBC1D16, BEND7, ERG, ZSCAN2, LRIG3, CTNND1, GIMAP1, THBS1, UHRF2,
RTL10, CLCN4, ZNF521, KDM1A, FAM43A, TRIM65, ANO2, ATXN7L3B, CLEC14A, CGNL1, GUCD1, CHST15, MED12, CRYBG1, AFDN, MAN2C1, EDN1, WSCD1, THSD7A, MDFI, PDGFB, GRAP, MTUS1, WRNIP1, RGL2,
TEAD2, RAPGEF1, CCNY, HLA-E, YPEL1, FRAT1, EXOC6, ZFTA, ELMO1, PTK2, TNFRSF10B, HHEX, PRXL2A, PRRC2B, TAOK2, DOCK6, RPS6KA2, MID2, IDH2, DENND11, PPP4R1, RAB3D, DEAF1, KDM2B, ARAP3,
PALMD, SWAP70, TRAF7, NOA1, ADORA2A, RFX5, AKT3, KAT8, KDM2A, CHD4, MMRN1, HERC1, NBEAL2, CEP68, PLEKHA8, JRK, VASH1, TDRD10, MYO1D, HOXA6, CNTNAP3P2, TLE1, ZNF346, ARHGEF37, GAB2,
ZC3H10, DIP2A, NARF, GRB10, WDR27, PKN1, STX6, CASTOR2, DENND3, EML1, IP6K1, MPST, BRD1, ITPKB, EGFL7, LYL1, CD93, NYNRIN, CRAMP1, RAPGEF2, RPS6KA3, HYAL2, PGM2L1, CCDC85C, RPL7L1P12,
RNF144B, STARD8, PIM3, FBH1, SRGAP2, SASH1, RP11-345P4.6, N4BP3, USHBP1, ST6GALNAC3, EPB41, PHF2, ARG2, NCOA4, GIMAP8, DELE1, CALCRL, AGPAT5, ECSCR, LUZP1, FOCAD, MYO6, IMPG2, ZCCHC18, ITGA10,
GIPC3, SPTBN2, KIAA1671, EPB41L3, TXNRD2, SCARF1, LY75-CD302, IMPG1, ZBTB40, JOSD1, FAT4, EEF2, VPS51, LATS2, MTA1, CRACDL, LAMB1, ARHGEF7, FZD4, PRICKLE1, IL3RA, MYRIP, CASP10, MAT2B, C20orf204
